# mitochondrial DNA depletion syndrome 17

Organism: Caenorhabditis elegans
Source: Alliance of Genome Resources disease annotations
Evidence codes: IEA electronic annotation

A mitochondrial DNA depletion syndrome characterized by childhood onset of encephalopathy, stroke-like episodes, lactic acidosis, hypocitrullinemia, and multiple mitochondrial oxidative phosphorylation deficiencies that has material basis in homozygous mutation in the MRM2 gene on chromosome 7p22.3. Phenotype is similar to MELAS syndrome.

Associated genes (1):
- F45G2.9 (rRNA methyltransferase 2, mitochondrial): implicated via orthology, IEA based on MRM2 (Hsa), Mrm2 (Dme)

Identifier: DOID:0070448
Synonyms: MRM2-related condition; MTDPS17
Parent terms: is a autosomal recessive disease; is a mitochondrial DNA depletion syndrome
